GO term: cyclin A2-CDK2 complex
Species: Sus scrofa
Database: Gene Ontology annotations
Description: A protein complex consisting of cyclin A2 and cyclin-dependent kinase 2 (CDK2). Cyclins are characterized by periodicity in protein abundance throughout the cell cycle. Cyclin-dependent kinases represent a family of serine/threonine protein kinases that become active upon binding to a cyclin regulatory partner.
Identifier: GO:0097124
Parent terms: is a cyclin-dependent protein kinase holoenzyme complex
Aspect: cellular component
Evidence codes: IBA biological aspect of ancestor; IEA electronic annotation

Genes annotated directly (3):
- CCNA1 (cyclin A1): part of, IBA
- CCNA2 (cyclin A2): part of, IEA
- CDK2 (cyclin dependent kinase 2): part of, IEA
